# 16288009-Table3

Organism: Homo sapiens
Source: Harmonizome dataset GeneSigDB Published Gene Signatures
Set type: PubMedID
Association: gene-PubMedID associations by PubMedID of publication reporting gene signature
Measurement: association by data aggregation

Genes (21):
AGPAT1, ANKRD34C, BASP1, C7, CXCL13, GUCY1A1, H2AC19, H2AC6, H2BC12, H2BC13, H2BC14, H2BC15, KRT19, LGR5, MARCKSL1, PBXIP1, PDLIM1, PTPN3, SYT1, TMPRSS6, TRAK2

Study: PMID:16288009
Link: http://genesigdb.org/genesigdb/signaturedetail.jsp?signatureId=16288009-Table3
